Organism: Homo sapiens
Source: ChEA3 tissue library, endocrine glands
Content: genes co-expressed with the factor in samples of this tissue

Co-expressed genes (300):
UGT3A1, GXYLT1P2, RP11-815J4.5, XTBD1P1, RP11-232D9.2, ENTR1P2, AC073464.4, CSNK1A1L, ENKUR, ORM2, CLXN, NELL1, FBXW4P1, SERPINI2, RP11-23J18.1, CCL23, RASSF1, HIGD1AP1, HOXB8, EEF1GP8, TLCD4-RWDD3, RBP5, AC005019.2, SYN3, ANPEP,
CCT6P2, ACTG1P11, ACTG1P2, ZDHHC8BP, EXOC3L2, SERTAD3, HNRNPA1P17, RP4-635E18.9, CNOT7P1, STX18, CFL1P2, AP002381.2, PIWIL3, CTD-2086L14.1, MCUB, TMEM88, TUBG2, CLEC18A, ZCCHC17, ARRDC1, ZNF257, RPL23AP43, RP11-705C15.2, KRABD4, ZIK1P1,
CAPN13, RPL8P2, AL356289.1, BRD7P2, RWDD3, SLC25A38, RP11-314N13.10, GRK7, TMEM185A, AL353662.1, USP4, TCP11L1, PRMT2IP, TOX3, LDB1, FAM180B, MRPL49, CYP2B7P, DCAF4L1, LRRC37A6P, NPHP1, ENTR1, RP11-453N18.1, NOSIP, ZNF593,
ACVR2A, ZSCAN10, PDRG1, PLRG1, LIAS, LAX1, FAM13C, TDRD1, CUL1, ODAD1, PDIA5, CDK2AP2, XRCC1, CDKL3, RP11-96L14.7, SLC25A5P1, RPIA, UBE2L6, ITIH1, CCM2, SUCLA2, FRG2C, CAMTA2, PPP5C, CXXC4,
EVA1A, NIPA2, CTD-3105H18.18, IFT43, DZIP1, ZNF391, KNG1, CFHR1, PCCB, XTBD1, KBTBD3, RP5-859M6.1, AC019050.1, ERAL1, AC009245.3, MTCO3P13, GALNT13, CPSF4, GAPDHP71, HLA-J, NUP54, IMP4, CCS, ESR2, AC004980.9,
RP11-3K16.1, GIMAP7, LMX1B, EEF1A1P4, RAB3A, METTL26, VAMP5, HNRNPA1P6, AC013474.4, ETV2, SDHD, TSEN54, LDHC, FGF22, INSL6, CDC42EP1, ZNF563, ODCP, METTL6, MKRN3, MAML1, KCNK10, RP11-313J2.1, VENTXP4, ENKD1,
RP11-64K7.1, KLK2, PNPLA3, RP11-506B6.7, GSTA3, AGBL2, C2CD2L, LRRC37A16P, GRM7, CH17-60O17.11, IGHVII-44-2D, FSD1, RPL35P5, RP11-472B18.1, AHSA1, AC010468.1, ANKRD13C, RECQL4, RP11-339A7.1, RP11-244E17.1, ZNF418, CTD-2014B16.2, RARS2, RPL12P4, COPS4,
RP11-1012A1.4, ASPA, TRPV3, GSTA9P, ARMCX1, NTN5, SIGLEC1, MAP1LC3B2, TECPR1, BNIP3P37, XKR5, FAM149B1, APOBEC3A, SPOP, C4orf33, TMOD2, RNF181, RP11-307A17.2, SIAH2, FAM9B, MAPDA, DNAJC19, SH2D6, FAM74A4, LYSMD1,
EFCAB5, SMIM10L2B, EPN2, GYG2P1, UBE2L5, AKR7L, BCAP29, CMKLR2, LA16C-431H6.6, KIF6, ZNF681, ARL2, TMEM223, GPATCH1, DCX, SLC12A3, NCR1, PSMD10, KIF3C, ISG15, POLR2I, VPS4A, SEC11C, CCT5, SKIDA1,
SIVA1, TACO1, RP11-215A21.2, PPM1F, STK32C, NPM1P33, RNF223, VTI1B, TSPAN17, POLR3B, LRRC8A, RP11-310N16.1, CRIPTO3, C8orf44, ZNF552, SLC10A3, NT5M, MOCS3, ATOX1, ZNF385C, FNBP1P1, NPIPA7, POMK, ZNF969P, MPV17L2,
HSP90AB7P, LINC00674, MRPL19, LRRC10, SLC25A19, PLA2G2C, DSG3, FFAR4, UTP4, TACR1, ZNF358, NUDT16L1, RP11-619A10.1, FBL, GYPC, NUGGC, MYL10, ADAMTSL4, GTF2IP11, MCTS1, ANKRD45, LRRC32, PLPP7, SBNO2, DACT1,
SNW1, CCDC62, AK7, IRF5, NDEL1, NEIL2, HCFC1R1, GEMIN2, SNX2, ZCCHC4, CATSPER2P1, ZNF107, THTPA, DDIT4, BRD7, FBRSL1, B9D2, CATSPER2, TIAM1, RP11-551L14.4, AUNIP, RP11-33B1.1, PCYT1B, DDTL, EEF1GP2

Transcription factor: ZNF710 (zinc finger protein 710)
